Organism: Rattus norvegicus
Source: miEAA, GO Annotations indirect mature

microRNAs (3):
rno-miR-124-3p, rno-miR-17-5p, rno-miR-98-5p

microRNA set: interleukin-15-mediated signaling pathway (GO:0035723)
